Organism: Homo sapiens
Source: Human Protein Atlas

Genes (89):
- AKT1 (AKT serine/threonine kinase 1)
- AKT2 (AKT serine/threonine kinase 2)
- AMDHD2 (amidohydrolase domain containing 2)
- AMY1A (amylase alpha 1A)
- AMY1B (amylase alpha 1B)
- AMY1C (amylase alpha 1C)
- AMY2A (amylase alpha 2A)
- AMY2B (amylase alpha 2B)
- B3GLCT (beta 3-glucosyltransferase)
- CHIA (chitinase acidic)
- CHIT1 (chitinase 1)
- CHST1
- CHST10
- CHST11
- CHST12
- CHST13
- CHST14
- CHST2
- CHST3
- CHST4
- CHST5
- CHST6
- CHST7
- CHST8
- CHST9
- DCXR (dicarbonyl and L-xylulose reductase)
- DLAT (dihydrolipoamide S-acetyltransferase)
- EPM2A (EPM2A glucan phosphatase, laforin)
- FBP1 (fructose-bisphosphatase 1)
- FBP2 (fructose-bisphosphatase 2)
- FUT9 (fucosyltransferase 9)
- G6PD (glucose-6-phosphate dehydrogenase)
- GALE (UDP-galactose-4-epimerase)
- GALK1 (galactokinase 1)
- GALM (galactose mutarotase)
- GALT (galactose-1-phosphate uridylyltransferase)
- GNPDA1 (glucosamine-6-phosphate deaminase 1)
- GNPDA2 (glucosamine-6-phosphate deaminase 2)
- GSK3A (glycogen synthase kinase 3 alpha)
- GSK3B (glycogen synthase kinase 3 beta)
- H6PD (hexose-6-phosphate dehydrogenase/glucose 1-dehydrogenase)
- HSD17B14 (hydroxysteroid 17-beta dehydrogenase 14)
- IGF2 (insulin like growth factor 2)
- INS (insulin)
- INSR (insulin receptor)
- KHK (ketohexokinase)
- MLEC (malectin)
- NANP (N-acetylneuraminic acid phosphatase)
- NEU1 (neuraminidase 1)
- NEU2 (neuraminidase 2)
- NEU3 (neuraminidase 3)
- NEU4 (neuraminidase 4)
- NPL (N-acetylneuraminate pyruvate lyase)
- PDHA1 (pyruvate dehydrogenase E1 subunit alpha 1)
- PDHA2 (pyruvate dehydrogenase E1 subunit alpha 2)
- PDHB (pyruvate dehydrogenase E1 subunit beta)
- PGM1 (phosphoglucomutase 1)
- PGM2 (phosphoglucomutase 2)
- PGM2L1 (phosphoglucomutase 2 like 1)
- PGM3 (phosphoglucomutase 3)
- PGP (phosphoglycolate phosphatase)
- PHKA1 (phosphorylase kinase regulatory subunit alpha 1)
- PHKA2 (phosphorylase kinase regulatory subunit alpha 2)
- PHKB (phosphorylase kinase regulatory subunit beta)
- PHKG1 (phosphorylase kinase catalytic subunit gamma 1)
- PHKG2 (phosphorylase kinase catalytic subunit gamma 2)
- POFUT1 (protein O-fucosyltransferase 1)
- POFUT2 (protein O-fucosyltransferase 2)
- PPP1CA (protein phosphatase 1 catalytic subunit alpha)
- PPP1CB (protein phosphatase 1 catalytic subunit beta)
- PPP1CC (protein phosphatase 1 catalytic subunit gamma)
- PPP1R1A (protein phosphatase 1 regulatory inhibitor subunit 1A)
- PPP1R2 (protein phosphatase 1 regulatory inhibitor subunit 2)
- PPP1R2B (PPP1R2 family member B)
- PPP1R3A (protein phosphatase 1 regulatory subunit 3A)
- PPP1R3B (protein phosphatase 1 regulatory subunit 3B)
- PPP1R3C (protein phosphatase 1 regulatory subunit 3C)
- PPP1R3D (protein phosphatase 1 regulatory subunit 3D)
- PPP1R3E (protein phosphatase 1 regulatory subunit 3E)
- PYGB (glycogen phosphorylase B)
- PYGL (glycogen phosphorylase L)
- PYGM (glycogen phosphorylase, muscle associated)
- RBKS (ribokinase)
- RPE (ribulose-5-phosphate-3-epimerase)
- RPEL1 (ribulose-5-phosphate-3-epimerase like 1)
- STBD1 (starch binding domain 1)
- UGDH (UDP-glucose 6-dehydrogenase)
- XYLB (xylulokinase)
- YDJC (YdjC chitooligosaccharide deacetylase homolog)

Gene class: Carbohydrate metabolism
